Organism: Homo sapiens
Source: DSigDB
Evidence: text mining of abstracts

Genes named with it (2):
- HTR4 (5-hydroxytryptamine receptor 4): PMID 21738107, 23229074, 23229074, 23216998, 24247740, 23417352
- DDR2 (discoidin domain receptor tyrosine kinase 2): PMID 21738107, 23229074, 24247740, 23417352, 23611569, 21699273

Compound: Vilazodone
